Organism: Homo sapiens
Source: Enrichr library DisGeNET
Set type: genes associated with a disease
Resource: https://www.disgenet.org

Genes (9):
SHROOM3 CRIPTO MMP21 GDF1 LEFTY2 CFC1 ACVR2B CRELD1 CERS1

Set: Heterotaxy Syndrome
